GO term: phosphatidylcholine transfer activity
Species: Sus scrofa
Database: Gene Ontology annotations
Description: Removes phosphatidylcholine from a membrane or a monolayer lipid particle, transports it through the aqueous phase while protected in a hydrophobic pocket, and brings it to an acceptor membrane or lipid particle.
Identifier: GO:0120019
Synonyms: phosphatidylcholine carrier activity
Parent terms: is a phospholipid transfer activity
Aspect: molecular function
Evidence codes: IEA electronic annotation; ISS sequence or structural similarity

Genes annotated directly (4):
- ABCA3 (ATP binding cassette subfamily A member 3): enables, IEA
- MTTP (microsomal triglyceride transfer protein): enables, IEA; ISS
- STARD7 (StAR related lipid transfer domain containing 7): enables, IEA
- TMEM63B (transmembrane protein 63B): enables, IEA
